# abnormal dentate gyrus neuron dendrite morphology

Organism: Mus musculus
Source: Mouse Genome Informatics, Mammalian Phenotype annotations of single-gene genotypes

any structural anomaly of the highly branched tree-like process of a neuron in one of two interlocking gyri of the hippocampus formation

Genes whose perturbation gives this phenotype (7):
- Rbfox3 (RNA binding protein, fox-1 homolog (C. elegans) 3): Rbfox3<tm1a(EUCOMM)Hmgu>/Rbfox3<tm1a(EUCOMM)Hmgu> PMID:26619789
- Hivep2 (human immunodeficiency virus type I enhancer binding protein 2): Hivep2<tm1Sis>/Hivep2<tm1Sis> PMID:29233179
- Mir501 (microRNA 501): Mir501<tm1Rchen>/Y PMID:35984881
- Nedd9 (neural precursor cell expressed, developmentally down-regulated gene 9): Nedd9<tm1.1Mcda>/Nedd9<tm1.1Mcda> PMID:26683084
- Gabrb3 (GABRB3, gamma-aminobutyric acid type A receptor subunit beta 3): Gabrb3<tm2.1Uru>/Gabrb3<tm2.1Uru> PMID:26627235
- Tmem108 (transmembrane protein 108): Tmem108<tm1Lex>/Tmem108<tm1Lex> PMID:28096412
- Pak3 (p21 (RAC1) activated kinase 3): Pak3<tm1.1Rpo>/Y PMID:31943058

Identifier: MP:0020335
Parent terms: is a abnormal dendrite morphology
